# HEY2

Organism: Homo sapiens
Source: miEAA, miRTarBase mature

microRNAs (20):
- hsa-miR-208a-5p
- hsa-miR-6512-5p
- hsa-miR-183-3p
- hsa-miR-6833-5p
- hsa-miR-4452
- hsa-miR-148b-3p
- hsa-miR-181a-5p
- hsa-miR-4752
- hsa-miR-4635
- hsa-miR-376c-5p
- hsa-miR-5701
- hsa-miR-128-3p
- hsa-miR-3121-5p
- hsa-miR-8056
- hsa-miR-3691-5p
- hsa-miR-6079
- hsa-miR-1264
- hsa-miR-208b-5p
- hsa-miR-4326
- hsa-miR-376b-5p
